# brain imaging in schizophrenia (interaction)

Organism: Homo sapiens
Source: Harmonizome dataset GAD Gene-Disease Associations
Set type: disease
Association: gene-disease associations curated from genetic association studies
Measurement: genetic association by data aggregation from genome-wide association and other genetic association studies

disease cluster belonging to disease group psych (Genetic Association Database)

Genes (8):
- CTXN3 (cortexin 3)
- ROBO2 (roundabout guidance receptor 2)
- TNIK (TRAF2 and NCK interacting kinase)
- GPC1 (glypican 1)
- POU3F2 (POU class 3 homeobox 2)
- SLC12A2 (solute carrier family 12 member 2)
- ROBO1 (roundabout guidance receptor 1)
- TRAF3 (TNF receptor associated factor 3)
